# MELK-TI

Organism: Homo sapiens
Source: DGIdb

Targets (4):
- CAMK2D (calcium/calmodulin dependent protein kinase II delta): inhibitor; GuideToPharmacology
- MELK (maternal embryonic leucine zipper kinase): inhibitor; GuideToPharmacology
- FLT3 (fms related receptor tyrosine kinase 3): inhibitor; GuideToPharmacology
- MKNK2 (MAPK interacting serine/threonine kinase 2): inhibitor; GuideToPharmacology
